Cell type: Classical monocyte, Spleen
Species: Homo sapiens
Database: CellMarker 2.0
Cell Ontology: CL:0000860
Papers: Single-Cell Analysis of Human Mononuclear Phagocytes Reveals Subset-Defining Markers and Identifies Circulating Inflammatory Dendritic Cells. Immunity 2019 (PMID 31474513)
Tissue: Spleen
Condition: normal

Marker genes (2):
- FCAR (Fc alpha receptor): reported as CD89; experiment (PMID 31474513)
- C5AR1 (complement C5a receptor 1): reported as CD88; experiment (PMID 31474513)
